Organism: Rattus norvegicus
Source: Alliance of Genome Resources disease annotations
Evidence codes: IEA electronic annotation

Associated genes (1):
- Nsmf (NMDA receptor synaptonuclear signaling and neuronal migration factor): implicated via orthology, IEA based on NSMF (Hsa)

Disease: hypogonadotropic hypogonadism 9 with or without anosmia
A hypogonadotropic hypogonadism that is characterized by autosomal dominant inheritance and has material basis in heterozygous mutation in the NELF gene on chromosome 9q34, sometimes in association with mutation in another gene.
Identifier: DOID:0090085
Synonyms: HH9; NSMF-RELATED CONDITION
Parent terms: is a autosomal dominant disease; is a hypogonadotropic hypogonadism; is a Olfaction Disorders
